Transcription factor: ZNF101 (zinc finger protein 101)
Species: Homo sapiens
Database: ChEA3 tissue library, endocrine glands
Content: genes co-expressed with the factor in samples of this tissue

Co-expressed genes (300):
C4orf36, E2F2, SLC25A16, HSP90AB2P, ZNF791, PTCHD1, STEEP1, RPL12P38, AUNIP, METTL2B, TYRO3, TIPE3, RPP30, DGKE, HYCC2, CGAS, TSLIG3C, KCNJ14, COLEC12, AP4S1, SCRG1, DOCK8-AS1, ZGRF1, RPS6KA5, USHBP1,
ZNF557, MYLK3, ZNF726, ALG14, ZNF527, ZNF789, ELOC, LIN28A, DPPA4, CNKSR3, GINS3, TPH1, CATSPERG, POU2AF1, ZNF225, AFG2A, AFMID, ANKS4B, RP11-58E21.1, FBXL18, OR7D2, GTF2IRD2, GPR157, CTD-2245F17.3, PCLAF,
MMS22L, ATCAY, TMSB4XP4, ZNF141, FAAP24, AKAP5, ZNF841, SLC7A14, PIAS2, NANOG, ACBD7, COA8, LCTL, HERC2P5, HERC2P8, TNFRSF9, PEAK3, DFFB, ZNF121, TNFRSF13C, ZFP42, RP11-586D19.1, ZNF562, RPLP0P2, DUSP28,
DMC1, TLCD2, ZNF708, IRGQ, ZNF382, PEX13, CCNB3P1, ABC7-42404400C24.1, RCBTB2P1, MS4A10, HELLS, SMN1, MYO15A, TIPIN, SNIP1, ZNF506, ZNF799, KIF6, PABIR3, DEPDC4, HUNK, TRIM73, HRG, TMEM213, PNPT1,
ZBTB8A, OR52E4, FAM227A, OLA1P3, CENPK, SNX31, RAB2B, PRAM1, RHBDL2, UBA52, DRAXIN, KCNB1, SLC29A4, GDPGP1, FAM90A16, XKR9, RAD9A, IFT56, MAGEA6, XRCC2, CD3G, ZNF430, BLM, ZNF850, SYCP3,
GSDMA, LIN52, PCDH9, DYDC1, L2HGDH, RP11-42L13.3, LSM11, LRRD1, RP11-665C16.9, FAM110D, RPL6P5, RP11-580J4.1, HAUS2, RPL39L, TCEANC2, CXCL1P1, MMACHC, KLHL30, MTND1P4, ZNF440, GEMIN2, DMWD, SAMD3, RPS2P25, MGC2752,
STRN3, PGM5P2, KRTAP19-5, RP11-342F21.1, ZNF93, CATSPER2, CEP76, CIMIP2A, SEPHS1P7, ZNF329, ATAD5, ZNG1C, GBP6, ZNF490, NEGR1, C5AR2, AP000281.1, LIPT1, FFAR4, PTK6, CNOT9, OR52Q1P, NIM1K, SENP5, CLEC7A,
RPS17P8, RP11-551L14.4, RP11-486E2.1, KRTAP19-1, CHEK1, HAT1, RP4-792G4.3, POLE, USP49, OPRD1, PPM1D, ZNF20, CCDC142, HNRNPMP2, THAP5, RRN3P3, OR2W2P, CCDC150, CTC-429C10.7, ZC3HAV1, EEF1A1P12, CEP152, GABPB2, SUZ12P1, FTH1P8,
ZNF442, KRTAP19-6, AP000860.2, RP11-339B9.1, SPP2, RP11-229P13.2, CTB-167G5.6, CTB-118P15.3, TFAP4, RP11-368M16.5, STRIP2, BRCA1, EIF5AL1, TFR2, PAGE1, RP4-765C7.2, C12orf60, POLR3A, RP11-633G11.1, SSTR2, ZNF844, BMP3, AL354828.2, CTA-369K23.1, PLEKHH2,
GYG2P1, HSPA4L, SLC43A2, MTPAP, CRLF3, RP11-360A9.3, MRPS17P1, MPLKIP, FUT2, AC106883.1, TMEM145, WFDC1, BTBD9, KCNG4, WFDC10A, RP11-296L22.7, HMGB3P27, CYCSP41, RP11-746P2.3, IRF5, FAM131A, SNRPFP4, HPRT1P1, ZYG11AP1, ZNF554,
KB-1980E6.2, DNAJC2, MOCS3, AGXT, BUB3, TRAPPC2, RP11-77B22.1, KRTAP11-1, ALDH16A1, GCNT2, ZNF766, ZBTB25, LDHBP1, DTWD2, HLA-V, RP11-703P11.1, ZNF564, SAG, FCRL2, RPL23AP33, RP11-44D5.1, ADIPOR1P1, TUBGCP4, OR52N1, SPINK9,
NPAT, GRAMD4P3, TTC39CP1, MEMO1P4, ATXN2, IGHVII-30-43, RP11-282M24.1, NDC80, AC009518.2, RP11-98D18.7, UBBP4, RP1-154J13.3, CDKL1, LA16C-431H6.6, CYCSP17, ZNF92P2, TRIM13, RP11-324H7.1, XKR4, MCM10, MOB1AP1, SLC35E3, POC1B, AL023806.1, KB-1433G4.1
